Signature: Leukemia_Andersson05_50genes
Species: Homo sapiens
Database: GeneSigDB
Description: Table S9 Table showing the genes identified by discriminatory analysis comparing AMLs with or without CBF-rearrangements (P 0.002) *Value from discriminatory analysis  a high value indicates a high correlation with the corresponding class 2.
#The plus (+) sign indicates upregulation in AMLs without CBF-rearrangements  and the minus (-) sign indicates upregulation in CBF-leukemias.

Tissue: Leukemia
Study organism: Human
Platform: Custom cDNA Array
Source paper: PMID 15843827, TableS91

Genes (42):
- NXT2 (nuclear transport factor 2 like export factor 2)
- CAB39 (calcium binding protein 39)
- SORL1 (sortilin related receptor 1)
- XRCC5 (X-ray repair cross complementing 5)
- EXOSC9 (exosome component 9)
- ENTPD6 (ectonucleoside triphosphate diphosphohydrolase 6)
- ELMO1 (engulfment and cell motility 1)
- NDUFA10 (NADH:ubiquinone oxidoreductase subunit A10)
- ENG (endoglin)
- ARPC2 (actin related protein 2/3 complex subunit 2)
- CCNA2 (cyclin A2)
- AP1S2 (adaptor related protein complex 1 subunit sigma 2)
- LGALS1 (galectin 1)
- PIKFYVE (phosphoinositide kinase, FYVE-type zinc finger containing)
- CUL3 (cullin 3)
- SERPINB1 (serpin family B member 1)
- CFLAR (CASP8 and FADD like apoptosis regulator)
- TMEM94 (transmembrane protein 94)
- C1D (C1D nuclear receptor corepressor)
- ECHDC1 (ethylmalonyl-CoA decarboxylase 1)
- EVI2B (ecotropic viral integration site 2B)
- IDH1 (isocitrate dehydrogenase (NADP(+)) 1)
- SGO2 (shugoshin 2)
- RPS4X (ribosomal protein S4 X-linked)
- ATP2C1 (ATPase secretory pathway Ca2+ transporting 1)
- MAPK8 (mitogen-activated protein kinase 8)
- ITGA5 (integrin subunit alpha 5)
- DCBLD1 (discoidin, CUB and LCCL domain containing 1)
- POMP (proteasome maturation protein)
- PPP1R7 (protein phosphatase 1 regulatory subunit 7)
- NTAN1 (N-terminal asparagine amidase)
- PIR (pirin)
- SMAD1 (SMAD family member 1)
- MACIR (macrophage immunometabolism regulator)
- MOB4 (MOB family member 4, phocein)
- CLEC2D (C-type lectin domain family 2 member D)
- NDUFS1 (NADH:ubiquinone oxidoreductase core subunit S1)
- PIK3R1 (phosphoinositide-3-kinase regulatory subunit 1)
- RECQL (RecQ like helicase)
- ACSL3 (acyl-CoA synthetase long chain family member 3)
- RTL10 (retrotransposon Gag like 10)
- EIF4E2 (eukaryotic translation initiation factor 4E family member 2)
